PMC7772531-mmc1.xlsx-DOWN U138 CPT-PI3K-Akt Signaling Pathway
Homo sapiens, Enrichr library Rummagene signatures

Study: PMC7772531
Set type: gene sets mined from supplementary tables of open-access papers
Resource: https://rummagene.com/

Labelled down (18):
- PTK2 (protein tyrosine kinase 2)
- PDGFRB (platelet derived growth factor receptor beta)
- LAMA5 (laminin subunit alpha 5)
- FGF7 (fibroblast growth factor 7)
- LAMC1 (laminin subunit gamma 1)
- EREG (epiregulin)
- LPAR1 (lysophosphatidic acid receptor 1)
- PDGFRA (platelet derived growth factor receptor alpha)
- LAMA4 (laminin subunit alpha 4)
- TGFA (transforming growth factor alpha)
- PRKCA (protein kinase C alpha)
- GHR (growth hormone receptor)
- MAGI1 (membrane associated guanylate kinase, WW and PDZ domain containing 1)
- HGF (hepatocyte growth factor)
- VEGFA (vascular endothelial growth factor A)
- ITGA2 (integrin subunit alpha 2)
- EGF (epidermal growth factor)
- VEGFC (vascular endothelial growth factor C)
